Gene list: fabry disease
Species: Homo sapiens
Database: Harmonizome dataset GAD Gene-Disease Associations
Description: OMIM mapping confirmed by DO. [SN]. (Human Disease Ontology, DOID_14499)
Set type: disease
Association: gene-disease associations curated from genetic association studies
Measurement: genetic association by data aggregation from genome-wide association and other genetic association studies

Genes (7):
- IL1A (interleukin 1 alpha)
- NOS3 (nitric oxide synthase 3)
- IL1B (interleukin 1 beta)
- VDR (vitamin D receptor)
- IL10 (interleukin 10)
- TNF (tumor necrosis factor)
- GLA (galactosidase alpha)
